Organism: Homo sapiens
Source: Enrichr library Enrichr Users Contributed Lists 2020
Set type: gene lists contributed by users
Resource: https://maayanlab.cloud/Enrichr

Genes (309):
VGLL3, FMO4, DLX5, GGT1, ZNF467, SUSD4, FPGT-TNNI3K, MIR100HG, SEMA3C, ADAMTS2, ALDH1A2, STMN3, SP6, GGTLC3, METTL24, CPZ, PPM1N, SMAD9, PITX1, GPR85, CD8B2, IL18, WNT4, APOA4, DISP1,
PCDHGC4, HMX3, ENTPD2, RYR1, PRSS35, GRIN3A, NID2, TFCP2L1, EEF1A2, EDN3, MSX2, EPHA8, SEMA3D, CRYBA1, CHST4, USH1G, ZFP36L1, HMX2, WNT5B, GJD2, THSD7A, GAS1, RBFOX1, PDK4, STYK1,
GALNT14, HEYL, TFAP2A, LRFN5, CD177, IRX1, CCDC80, CHRFAM7A, ID3, SGCG, SAMD5, SPTLC3, TGFA, NTRK3, NCMAP, SHD, MBNL3, CFHR2, SYT4, HEY2, TMEM59L, CNTFR, ADAM33, ALDH3B2, SH3RF3,
TRPM6, MYO7A, UGT2A1, RGS17, OSBP2, APCDD1, SLITRK6, AMBN, CFH, GRHL3, SDK2, ITGB6, LANCL3, KREMEN2, RHAG, EMX1, CEP55, PRRG4, SMTNL1, FXYD5, ID4, FGFR3, FBP1, EDN1, ARHGAP15,
CYSLTR2, RUNDC3B, MATK, LPAR6, EFNA1, AOAH, BBS7, NKX2-5, RSPO2, GGTLC1, PDZD7, ATP6V0D2, ACADL, NOG, ISL1, TRPC5, DLL1, SOX8, KAZALD1, DLK1, SPNS2, CBLN1, ASCL4, ANGPTL4, CSMD1,
PTPRZ1, CACNA1I, PAX1, POSTN, GGTLC2, NOTCH1, HPGD, ID2, MORC1, SAMD11, FMO1, PGR, BDNF, CDKN2A, ADAMTS18, LGI4, SEZ6L, CCDC110, MBNL1, PDE4D, CENPW, MEGF9, ITGA4, NMRK1, ANKRD65,
SOBP, BAMBI, TTYH2, UAP1L1, ACSM3, UNC5C, BIN2, ST6GALNAC5, NAA30, ROBO3, LEMD1, HTR4, ZIC1, RELN, LYPD1, AIPL1, TRPC6, FILIP1, EAF2, LHX8, LRRTM3, PLCB4, PRPH, CYP26C1, BMP6,
CNTN1, TSLP, FAM107A, PAX2, SLITRK3, SUSD2, CHD5, LGI1, KLB, GNA14, KIRREL3, MYOT, VWDE, ABCA4, MIR205HG, INSRR, DRD5, GLI2, ABCB1, NKX2-6, VEPH1, MSLN, KCNJ5, LAMP3, CYP24A1,
CD8B, PLEKHA2, KCNE1, COL1A2, TMEM200B, GDF6, EVA1A, CUBN, KCNH3, BOC, ISM1, KIAA0040, CLDN4, MAOA, GPR55, LRRTM4, SLIT3, LAYN, CD164L2, RALYL, GGT3P, GFOD1, LMO2, ZDHHC22, SLC9A9,
FEZF2, NTF4, TP63, ACTN3, TSHZ3, SYT7, DUOXA1, DIO3OS, KERA, CLDN10, ADORA2B, SMAGP, SULF1, CA4, PPM1E, KITLG, LUM, PLCXD3, GPR37, ADRA1B, CCDC33, UTS2, CFHR1, OLFM1, HTR1A,
ID1, RXRG, LSAMP, CDH15, TNNI3K, PLEKHN1, WNT5A, KCNA1, PPP1R14C, TLX1, CDA, VDR, GATA2, PTGER3, FRA10AC1, NAV3, OTX2-AS1, SGCD, CHST2, ADAMTS20, PLD5, HAND2, RASAL1, OVOL1, NDNF,
PAMR1, HCRTR2, TRPC3, DDIT4L, COL24A1, LIM2, SORCS2, RUNX1, SULT1C2, SLC25A37, SLCO2A1, LMO1, KCNB2, GGT2P, CHRNA7, RDH12, COLEC12, SLC4A10, KCNMA1, DLX3, CTNNA2, SPARCL1, TMT1A, SUCNR1, SLC8A2,
MSX1, NRXN2, MUC15, FOXI3, SYTL1, CRLF1, CYP2S1, CSF2RA, HS3ST4

Gene set: hESC differentiated to posterior FG, dataset: 2bbb5eec0b4067eb066fb56e57c141d5
